Gene set: Clear Cell Sarcoma of Soft Tissue
Species: Homo sapiens
Database: Enrichr library DisGeNET
Set type: genes associated with a disease
Resource: https://www.disgenet.org

Genes (41):
AOC1 ATF1 BCOR BHLHE40 BRAF CD6 CD99 CDKN2A CREB1 CREBBP CSF3 DDIT3 EGFR ERBB3 EWSR1 FOS GDNF HIF1A IGF2 IL6 KIT LINC01194 MET MITF MLANA
MLH1 MRC1 MSH2 MSH6 MYC NRAS NRG1 PDGFRB PLAU PPARG PTEN RTL1 S100A1 S100B SETD2 TFE3
